# Peritoneal Dialysis Failure

Organism: Homo sapiens
Source: miEAA, HMDD precursor

microRNAs (27):
hsa-let-7d, hsa-mir-100, hsa-mir-107, hsa-mir-132, hsa-mir-136, hsa-mir-146b, hsa-mir-148a, hsa-mir-152, hsa-mir-15a, hsa-mir-15b, hsa-mir-192, hsa-mir-193a, hsa-mir-193b, hsa-mir-200a, hsa-mir-200b, hsa-mir-203a, hsa-mir-205, hsa-mir-21, hsa-mir-26b, hsa-mir-30a, hsa-mir-30b, hsa-mir-31, hsa-mir-335, hsa-mir-497, hsa-mir-589,
hsa-mir-664a, hsa-mir-93
